Organism: Homo sapiens
Source: Orphanet rare diseases and associated genes

Associated genes (1):
- COL2A1 (collagen type II alpha 1 chain): disease-causing germline mutation(s), PMID:15643621

Disease: Platyspondylic dysplasia, Torrance type
Platyspondylic lethal skeletal dysplasia (PLSD), Torrance type (PLSD-T) is a skeletal dysplasia characterised by severe limb shortening (short and broad long bones), platyspondyly with wafer-like vertebral bodies, short ribs with anterior cupping, severe hypoplasia of the lower ilia and radial bowing. Histological findings include slightly enlarged chondrocytes and hypercellularity. The prevalence is unknown. The disorder is transmitted as an autosomal dominant trait and is caused by mutations in the C-propeptide domain of the COL2A1 gene. Although PLSD-T is generally lethal, survival to adulthood has been reported in two families.
Identifier: ORPHA:85166
Parent terms: is a Spondylodysplastic dysplasia; is a Type 2 collagen-related bone disorder
